absent inner cell mass proliferation
Mus musculus (genes given as human orthologs), Harmonizome dataset MPO Gene-Phenotype Associations

Link: http://www.informatics.jax.org/searches/Phat.cgi?id=MP:0012114
Set type: phenotype
Association: gene-phenotype associations from phenotyping studies of knockout mice
Measurement: association by various assays depending on phenotype

Genes (41):
AHCTF1, CDC45, CDC73, CDX2, CHEK1, CHORDC1, COPS2, COPS5, DAB2, EZH2, GADD45GIP1, GINS1, GRB2, HSPA5, KAT8, LIN9, MAD2L1, MAX, MCM4, MTOR, NBN, NCAPG2, PELO, POLD1, PRMT5,
PRPF19, PSMD4, PTPMT1, RAD51, SBDS, SERPINB5, SMARCA5, SMARCB1, TAF10, TARDBP, TERF1, THAP11, TSG101, TXN, ZNF24, ZNF830
